Phenotype: increased susceptibility to induction of seizure by inducing agent
Species: Mus musculus
Database: Mouse Genome Informatics, Mammalian Phenotype annotations of single-gene genotypes
Description: lower threshold to induction of seizure activity response by an agent that normally can induce uncontrolled electrical activity in the brain, producing a physical convulsion and/or minor change in physical behavior
Identifier: MP:0012349
Parent terms: is a abnormal seizure response to inducing agent
Child terms with annotated genes: increased susceptibility to pharmacologically induced seizures (116)

Genes whose perturbation gives this phenotype (1):
- Chrnb2 (cholinergic receptor nicotinic beta 2 subunit): Chrnb2<tm1.1Cont>/Chrnb2<tm1.1Cont> PMID:20603624; Chrnb2<tm1.1Cont>/Chrnb2<+> PMID:20603624

Further genes annotated to more specific terms (116):
Adamts4, Akt3, Alg13, Amph, Ap3m2, Arhgap32, Arx, Atp1a3, Atp6v1b2, Avpr1b, Baiap3, Bhlhe40, Bsn, Cacna1a, Cacna2d2, Cdk5r1, Chrna4, Cit, Cln3, Cnr1, Cntn2, Coq8a, Drd2, Ecpas, Efhc1,
Elfn1, Elfn2, Eml1, Faim2, Fgf14, Fgf7, Fzd9, Gabra1, Gabrb3, Gabrg2, Gal, Gdi1, Gfap, Glra1, Glra3, Grik2, Grik5, Grm5, Grm7, Gsg1l, Hcn2, Hcrtr1, Htr1a, Htr2c, Htr4,
Htr7, Igsf9, Impa1, Kcna1, Kcna2, Kcnc2, Kcnh3, Kcnip1, Kcnj6, Kcnk2, Kcnq2, Kcnt1, Kif4, Klk8, L2hgdh, Lamp5, Letm1, Lgi1, Lhx6, Lrrc4b, Mbnl2, Mc2r, Mecp2, Mt3, Neurod2,
Nhlrc1, Nos2, Npy, Npy2r, Nr4a3, Nrp2, Oprd1, Pcmt1, Pde8a, Pdyn, Phf6, Plaur, Plcb1, Plcl1, Plppr5, Prickle1, Prickle2, Prrt2, Ptgs2, Ptpro, Rbfox3, Rogdi, Ryr2, Scn1a, Scn2b,
Serpine2, Sipa1l1, Slc10a4, Slc12a5, Slc12a6, Slc18a3, Slc1a2, Slc1a3, Slc4a3, Slc9a6, Slitrk3, Stam, Syngap1, Szt2, Tubg1, Zbtb20
